# S-adenosyl-L-methionine:S-adenosyl-L-homocysteine antiporter activity

Organism: Canis lupus familiaris
Source: Gene Ontology annotations
Aspect: molecular function
Evidence codes: IEA electronic annotation

Catalysis of the reaction: S-adenosyl-L-homocysteine(out) + S-adenosyl-L-methionine(in) = S-adenosyl-L-homocysteine(in) + S-adenosyl-L-methionine(out).

Genes annotated directly (1):
- SLC25A26 (solute carrier family 25 member 26): enables, IEA

Identifier: GO:0180003
Parent terms: is a S-adenosyl-L-methionine transmembrane transporter activity; is a amino acid transmembrane transporter activity; is a purine nucleoside transmembrane transporter activity; is a antiporter activity; is a carboxylic acid transmembrane transporter activity; is a modified amino acid transmembrane transporter activity
